Organism: Homo sapiens
Source: Probes & Drugs

Targets (22):
- PBPA: inhibitor
- DACC: inhibitor; drug target
- PBP2A: inhibitor
- PBP3: inhibitor
- MRCB: inhibitor; covalent
- MRCA: inhibitor; drug target
- MAPK1 (mitogen-activated protein kinase 1): biochemical pActivity 5.1
- ADRA1A (adrenoceptor alpha 1A): biochemical pActivity 5.24
- FTSI: inhibitor; drug target
- ALDH1A1 (aldehyde dehydrogenase 1 family member A1): biochemical pActivity 4.5
- MAPT (microtubule associated protein tau): biochemical pActivity 4.85
- PBP1B: inhibitor
- FBXO3 (F-box protein 3): biochemical pActivity 4.93
- MRDA: inhibitor; drug target
- FFP: biochemical pActivity 4.38
- TDP1 (tyrosyl-DNA phosphodiesterase 1): biochemical pActivity 4.3
- DACB: inhibitor; drug target
- HTR2B (5-hydroxytryptamine receptor 2B): biochemical pActivity 5.2
- HPGD (15-hydroxyprostaglandin dehydrogenase): biochemical pActivity 4.45
- SLC15A2 (solute carrier family 15 member 2): cellular pActivity 4.14
- PENA: inhibitor
- DACA: inhibitor; drug target

Compound: cephalexin
